# optic atrophy 1

Organism: Homo sapiens
Source: Alliance of Genome Resources disease annotations
Evidence codes: IAGP association of genotype and phenotype; IEA electronic annotation

An optic atrophy characterized by early childhood onset of visual impairment, temporal optic disc pallor, color vision deficits, and centrocecal scotoma of variable density that has material basis in heterozygous mutation in the OPA1 gene on chromosome 3q29.

Associated genes (2):
- WFS1 (wolframin ER transmembrane glycoprotein): implicated, IAGP PMID:21538838
- OPA1 (OPA1 mitochondrial dynamin like GTPase): implicated, IAGP; IAGP PMID:17306754; IAGP PMID:16617242; 4 more | implicated via orthology, IEA based on MGM1 (Sce), Opa1 (Dme), Opa1 (Mmu)

Identifier: DOID:0111441
Synonyms: AUTOSOMAL DOMINANT OPTIC ATROPHY CLASSIC FORM; autosomal dominant optic atrophy Kjer type; dominant optic atrophies; Dominant Optic Atrophy; hereditary optic atrophy, autosomal dominant; hereditary optic atrophy, dominant
Parent terms: is a autosomal dominant disease; is a mitochondrial metabolism disease; is a Hereditary Optic Atrophies
